# PMC3228557-1471-2164-12-463-S3.XLS-HIP1Si HIPPI up-Ensembl ID

Organism: Homo sapiens
Source: Enrichr library Rummagene signatures
Set type: gene sets mined from supplementary tables of open-access papers
Resource: https://rummagene.com/

Labelled up (971):
A1BG, AADACL4, AARSD1, ABCA3, ABCD1, ABCF2, ABCF2-H2BK1, ABHD17A, ABRACL, ACAT2, ACSL5, ACTA1, ACTR8, ADAMTS12, ADGRV1, ADORA1, AGAP1, AGK, AGPAT2, AK2, ALDH16A1, ALDH2, ALDOC, ALG2, ALKBH4,
AMMECR1L, AMT, AMZ2, ANKRD10, ANKS3, ANO1, AP4E1, APOL1, APOL2, APOL3, APOL4, AQP12A, AQP12B, AQP2, ARHGAP6, ARMH3, ARPC1B, ARPC2, ASAP1, ASB11, ASCL1, ASH2L, ASNS, ATF5, ATG10,
ATL2, ATL3, ATP11B, ATP13A3, ATP1A3, ATP2A2, ATP5F1B, ATP6AP1, ATP6V0E2, ATP6V1C1, ATP6V1G1, ATP7A, ATPSCKMT, BAALC, BAG6, BARHL1, BBC3, BBS1, BBS2, BCL2, BCL2L13, BCL7B, BEND3, BHLHE23, BIN1,
BIVM, BPIFA2, BRCC3, BRI3, BRSK1, BSG, BTF3, BTF3L4, BTNL2, C1QTNF1, C1QTNF3, CA11, CABP4, CACNG1, CACNG6, CACNG8, CACYBP, CAGE1, CALHM4, CAMK1, CAMK2A, CAMKMT, CASKIN1, CASP9, CATSPER1,
CBFA2T3, CBLN4, CCDC102A, CCDC116, CCDC136, CCDC198, CCDC80, CCDC93, CCNF, CCNO, CCR10, CD68, CD99L2, CDC14A, CDC42, CDC42EP2, CDH2, CDH24, CDK9, CDKN2AIP, CDT1, CECR2, CELF2, CENPF, CES4A,
CFAP20, CGREF1, CHPF, CHRM5, CHRNB1, CHST12, CHST5, CHST6, CHTOP, CIART, CIDEA, CITED2, CLCF1, CLDN15, CLDN2, CLEC7A, CLSPN, CLTC, CNBD1, CNBP, CNN1, CNOT1, CNOT7, CNTN3, CNTN4,
COL17A1, COL18A1, COL19A1, COL4A2, COX14, COX6A2, CPLANE1, CPLX1, CPLX2, CPT2, CRABP2, CREB3L2, CREBBP, CRELD1, CRIP2, CS, CSDC2, CSDE1, CSGALNACT2, CSN1S1, CSN2, CSTF2T, CTAGE1, CTAGE15, CTAGE4,
CTAGE6, CTAGE8, CTAGE9, CTSG, CXXC1, CYB5R2, CYBA, CYBRD1, CYP4B1, CYP4F3, DAB2, DAZAP2, DBI, DCAF13, DCAF4, DCAF4L1, DCAF4L2, DCTN3, DDX41, DDX6, DEFB123, DENND6B, DERL1, DGCR2, DHODH,
DHRS7B, DHX38, DIAPH2, DIDO1, DIO3, DKK3, DLC1, DNAJB6, DNAJC25, DNAJC25-GNG10, DNAJC30, DNASE2, DPEP1, DPP8, DPPA4, DR1, DRC3, DST, DUSP4, DYNC1I2, DYNC2LI1, DYNLRB1, DYNLT4, EBI3, ECE2,
EEF1AKMT3, EFHC2, EFR3A, EID2, EIF2S1, EIF3K, EIF3M, EIF4B, ELOA, ELP2, ELP3, EMCN, ENDOD1, EPHA10, EPN3, EPOR, EPS8L2, ERLIN1, ERN2, ESF1, ESRRB, ESX1, ETNK1, ETNK2, EWSR1,
EXD2, EXO5, EXOC3L1, EXOC6, FAABTP, FABP5, FABP5P3, FADD, FAF2, FAM20A, FAM78B, FAM8A1, FARS2, FAU, FAXDC2, FBRSL1, FBXO22, FBXO38, FBXO7, FCHSD2, FGA, FGF12, FGFR1OP2, FGFR2, FGFR4,
FGG, FH, FJX1, FKBP1B, FKBP2, FLNB, FLT4, FNDC11, FOSL2, FOXE1, FOXI1, FOXL2, FOXRED2, FRAS1, FRMD4A, FRYL, FTL, FXN, FXYD3, FYCO1, FYN, FYTTD1, GAL3ST1, GALNT16, GALR3,
GAPDH, GAREM1, GARS1, GBP5, GCSH, GDI2, GET3, GGACT, GHITM, GLE1, GLI2, GLRX2, GMFG, GMIP, GNAO1, GNAS, GNB1L, GOLPH3, GP1BA, GPC5, GPRC5D, GPRIN2, GRB10, GRPR, GRTP1,
GSC2, GSPT1, H2AC4, H2AC8, HACL2, HBB, HBD, HCFC1, HDDC2, HDGF, HDHD3, HECTD1, HEMGN, HHAT, HIC1, HK2, HMG20B, HMGN2, HMOX1, HNRNPA3, HNRNPC, HNRNPCL1, HNRNPCL2, HNRNPCL4, HNRNPD,
HPS4, HRAS, IFFO2, IFNK, IFT38, IFT54, IFT81, IGFLR1, IL17RC, IL27RA, IMP3, INHA, INSC, IPMK, IRX6, ISCA1, ITGB1, ITGB1BP1, ITGB2, ITM2C, ITPR1, ITPRIPL2, ITSN2, IVL, JAK3,
JKAMP, JMY, JPT2, JUND, KANK4, KANSL3, KATNAL1, KCNA7, KCNAB2, KCNAB3, KDM4D, KDM4E, KDM4F, KDM5A, KIAA0232, KIAA0513, KIAA1191, KIR2DL1, KIR2DL2, KIR2DL3, KIR2DL4, KIR2DL5A, KIR2DL5B, KIR2DP1, KIR2DS1,
KIR2DS2, KIR2DS3, KIR2DS4, KIR2DS5, KIR3DL1, KIR3DL2, KIR3DL3, KIR3DP1, KIR3DS1, KLC3, KLF11, KLHDC7B, KLK15, KLK8, KMT2D, KNDC1, KNOP1, KRAS, KRI1, KRT6A, KRT6B, KRT6C, KRT78, KRTAP12-2, KRTAP12-3,
KRTAP5-10, KRTAP5-2, KRTAP5-7, KTN1, LAMA4, LAMTOR2, LBHD1, LDAF1, LDLRAD3, LELP1, LGALS9, LGALS9B, LGALS9C, LIMS1, LIN54, LNPK, LOXL3, LRP2, LRP5, LRPPRC, LRRC27, LSM12, LTBR, LY6D, LY6K,
LYPD5, LZTS3, MAD2L2, MADCAM1, MAFA, MAGI2, MANEAL, MAP1LC3A, MAP3K11, MAPRE3, MAPT, MARK2, MAST3, MBL2, MCPH1, MED19, MEGF6, MEGF8, MEOX2, MGAT5B, MIA2, MIB2, MICU2, MIPEP, MIX23,
MNDA, MOB1B, MOXD1, MPPED1, MPV17L, MRC2, MREG, MRFAP1, MRFAP1L1, MRGPRX2, MRGPRX3, MRGPRX4, MRPS18B, MSANTD1, MSI1, MT1X, MT2A, MT3, MTA1, MTF2, MTFR1, MTO1, MTRFR, MTSS2, MTX2,
MUC16, MUC20, MUC3A, MUC3B, MVB12B, MX1, MX2, MYO18B, MYO1G, MYOM3, MYT1L, NAA11, NAA16, NAA35, NAALADL1, NACA, NAIF1, NAPB, NARS1, NCAPD2, NCOA2, NDC1, NDUFB8, NDUFB9, NDUFS4,
NDUFV1, NEFM, NEGR1, NETO2, NEURL4, NEXN, NFE2, NFIA, NIPAL3, NKX2-5, NKX6-1, NLRP4, NME1-NME2, NME2, NME2P1, NOL3, NOM1, NOS3, NPAS1, NPAS2, NPAT, NPM1, NPNT, NRBF2, NRXN2,
NSD3, NSMCE1, NT5DC3, NTN5, NTPCR, NUAK2, NUDT17, NXNL2, NYNRIN, ODC1, OR2AK2, OR51B4, OR52J3, OR5M8, OTOGL, P3H3, PADI2, PALM2AKAP2, PALM3, PAPOLA, PAQR6, PARP10, PBXIP1, PCBP1, PCBP4,
PCDHGA2, PCDHGC4, PDAP1, PDCD2L, PDE4A, PDE6B, PDIA6, PDILT, PEX16, PEX5L, PFDN1, PGK1, PGLS, PHC3, PHF12, PHF24, PHF8, PHYHD1, PID1, PIK3R5, PIWIL2, PKLR, PKN3, PLAT, PLCE1,
PLEKHA5, PLEKHG2, PLIN1, PLK3, PLP1, PLPP2, PLPP4, PLPP6, PMAIP1, PML, PNMT, PNN, PNP, POLM, POLR2B, POR, POU2F2, POU4F2, PPARD, PPM1M, PPP1CA, PPP1R14A, PPP2R5C, PPP2R5D, PRDM10,
PRDX2, PRDX6, PRKX, PRKY, PRMT5, PRPF19, PRPF6, PRPS1, PRPSAP1, PRR15, PRSS1, PRSS2, PRSS3, PRSS3P2, PRSS55, PSMA7, PSMC2, PSMG2, PSMG3, PTCD2, PTER, PTGER1, PTGES2, PTGES3L-AARSD1, PTMA,
PTMS, PTP4A1, PTP4A3, PTPA, PTPN7, PTPRS, PUM3, PYGO1, PYHIN1, QKI, QTRT1, R3HDM2, RAB11FIP1, RAI1, RALY, RAMP2, RAN, RANGAP1, RASAL1, RASL10A, RAX, RBCK1, RBFOX1, RBM26, RELA,
RELL1, REPS1, RERG, REST, RETREG1, RFX4, RHOB, RHOC, RHOT1, RIBC2, RIPK4, RMDN3, RNF125, RNF166, RNF19A, RNF32, RNF7, RORC, RPAP2, RPL10A, RPL13, RPL30, RPL32, RPL36A, RPL36AL,
RPL37, RPL5, RPLP0, RPLP0P6, RPLP2, RPS12, RPS15, RPS2, RPS20, RPS27A, RPS3, RPS4X, RPS6, RPSA, RPSA2, RRAGD, RRH, RSPH3, RTN2, RTP3, RWDD2A, RXRA, S100A6, SACK1C, SAMHD1,
SAYSD1, SCAMP2, SCTR, SCYL3, SDC3, SEC61B, SECISBP2, SELENOT, SEPTIN1, SEPTIN2, SERP2, SERTAD4, SESN1, SESTD1, SET, SETD6, SETSIP, SFRP2, SFXN5, SGSM2, SH3BGRL3, SH3KBP1, SHISA5, SHROOM4, SHTN1,
SINHCAF, SIRT7, SIX2, SKIC2, SLC16A1, SLC16A10, SLC16A2, SLC24A2, SLC25A3, SLC27A3, SLC29A2, SLC30A5, SLC33A1, SLC36A4, SLC38A6, SLC43A2, SLC4A2, SLC6A15, SLC6A8, SLC9A1, SLC9A6, SMAP2, SMARCA4, SMARCA5, SMC1A,
SMG9, SMIM12, SMIM8, SNAI2, SNRPA1, SORCS1, SOST, SOX1, SOX13, SOX15, SP110, SP6, SPATA2, SPECC1, SPEG, SPEM2, SPINK5, SPPL2A, SPPL3, SPTBN1, SRM, SRPK1, SRPK3, SRSF1, ST6GALNAC6,
STARD7, STAT3, STAT5B, STK3, STK35, STMN1, STRN, STXBP2, SUCLG1, SULF2, SUMO1, SUPT7L, SUSD5, SVIL, SYAP1, SYNM, SYPL2, SYVN1, TAB2, TAPBPL, TAPT1, TBATA, TBC1D15, TBL2, TBX15,
TBX3, TCERG1, TCTN3, TENM1, TENM4, TESK1, THOC2, TIMM8A, TIMP2, TIPE1, TK1, TLX2, TM9SF3, TMA7, TMA7B, TMCO5A, TMED7, TMED7-TICAM2, TMEM121B, TMEM163, TMEM167A, TMEM219, TMEM243, TMEM259, TMEM40,
TMEM54, TMEM74B, TNK1, TNMD, TNPO1, TOP3A, TP73, TPI1, TRAF3IP2, TRAK1, TRAPPC13, TRIM25, TRIM35, TRIM39, TRIM7, TRIP6, TROAP, TSBP1, TSEN34, TSKS, TSPAN6, TSPYL1, TSPYL6, TTC1, TTC23,
TTLL12, TUBB, TUBGCP6, TXLNA, TXNL4A, U2AF1L4, UAP1L1, UBA5, UBAP2L, UBB, UBE2I, UBE2N, UBE2NL, UBL3, UBL5, UBR7, UCP3, UFD1, UGP2, UGT2A3, ULBP1, ULBP2, ULBP3, UPRT, UQCC1,
UQCC2, UQCRC2, UTF1, UTP18, VAMP4, VASN, VCP, VDAC2, VDR, VGLL3, VPS11, VPS13B, VPS33A, VSIR, VTA1, VWA2, WASHC5, WDR25, WDR35, WDR38, WDR48, WDR5, WDR55, WHRN, WNT3,
WNT5A, WNT7B, WSB2, XPO1, XPOT, XRCC1, XYLT1, YBX1, YBX2, YBX3, YIF1A, ZBTB10, ZBTB39, ZBTB40, ZC3H12B, ZC3H4, ZCCHC10, ZCCHC2, ZDHHC13, ZER1, ZFAND2B, ZFP36L2, ZFPM1, ZKSCAN8, ZMAT4,
ZMYM6, ZMYND10, ZMYND15, ZNF106, ZNF180, ZNF189, ZNF275, ZNF3, ZNF367, ZNF384, ZNF473, ZNF503, ZNF524, ZNF646, ZNF746, ZNF770, ZNF880, ZSCAN18, ZSWIM9, ZXDA, ZXDB

Study: PMC3228557
